Organism: Homo sapiens
Source: PANTHER Pathway, Enrichment Map gene sets

Genes (20):
- AKT3 (AKT serine/threonine kinase 3)
- PRKAA2 (protein kinase AMP-activated catalytic subunit alpha 2)
- PRKAB1 (protein kinase AMP-activated non-catalytic subunit beta 1)
- TP73 (tumor protein p73)
- TSC1 (TSC complex subunit 1)
- TSC2 (TSC complex subunit 2)
- EIF4EBP1 (eukaryotic translation initiation factor 4E binding protein 1)
- TP63 (tumor protein p63)
- RHEB (Ras homolog, mTORC1 binding)
- IGBP1 (immunoglobulin binding protein 1)
- TP53 (tumor protein p53)
- AKT2 (AKT serine/threonine kinase 2)
- RPS6KB1 (ribosomal protein S6 kinase B1)
- PPP2CB (protein phosphatase 2 catalytic subunit beta)
- PRKAG1 (protein kinase AMP-activated non-catalytic subunit gamma 1)
- PRKAA1 (protein kinase AMP-activated catalytic subunit alpha 1)
- PPP2CA (protein phosphatase 2 catalytic subunit alpha)
- RPS6KB2 (ribosomal protein S6 kinase B2)
- PRKAB2 (protein kinase AMP-activated non-catalytic subunit beta 2)
- AKT1 (AKT serine/threonine kinase 1)

Pathway: p53 pathway by glucose deprivation
Identifier: P04397
